norepinephrine transport (GO:0015874)
Rattus norvegicus, miEAA, GO Annotations indirect mature

microRNAs (1):
- rno-miR-181a-5p
